# Endotoxemia

Organism: Rattus norvegicus
Source: Rat Genome Database disease ontology annotations
Evidence codes: IDA direct assay; IEP expression pattern; IMP mutant phenotype; ISO sequence orthology

A condition characterized by the presence of ENDOTOXINS in the blood. On lysis, the outer cell wall of gram-negative bacteria enters the systemic circulation and initiates a pathophysiologic cascade of pro-inflammatory mediators.

Genes annotated directly (164):
- Muc2: IEP PMID:19099858
- Otc (ornithine transcarbamylase): ISO from CTD PMID:16741687
- Aldoa: IEP PMID:16930621
- Socs3: IEP PMID:12217886; ISO PMID:15169905
- Pparg: IEP PMID:21641970
- Ido2 (indoleamine 2,3-dioxygenase 2): ISO PMID:24930766
- Adipor2: severity, IEP PMID:23838384
- Gch1 (GTP cyclohydrolase 1): IEP PMID:14647062; IEP PMID:9388472 | treatment, IEP PMID:16845913
- Mapk14: IEP PMID:21641970 | treatment, IDA PMID:24312512
- Actc1: IEP PMID:11680626
- Lpcat1: treatment, IEP PMID:39922328
- Tdo2: severity, ISO PMID:24930766
- Tnf: IDA PMID:20519137; IDA PMID:21396682; IEP PMID:17324147; 1 more | treatment, IEP PMID:12813371; IEP PMID:15242491; IEP PMID:18078960; 1 more
- Nr3c1: IDA PMID:15640646
- Map2: ISO PMID:21421895
- Ltc4s: IEP PMID:15619010
- Mt2: IEP PMID:22100509
- Il1a: IEP PMID:22426124; ISO PMID:9636192
- Slc22a1 (solute carrier family 22 member 1): treatment, IDA PMID:18313662
- Mc4r: IEP PMID:21343543
- Lcn2 (lipocalin 2): ISO PMID:21943033
- Bche (butyrylcholinesterase): ISO PMID:17657467
- Abcb1a: IEP PMID:26977098
- Mif: IEP PMID:16601957
- Hspd1: IEP PMID:16675490; ISO from CTD PMID:16741687
- Slc38a3: IEP PMID:20036385
- Pcsk2: IEP PMID:16337011
- Fas: IEP PMID:20428798
- Proc: treatment, ISO PMID:18205901; ISO PMID:23170801
- Ahr: severity, ISO PMID:24930766
- Stat5b: IDA PMID:17327369
- Ass1: IEP PMID:10652239
- Apob: IEP PMID:16719989
- Slc38a5: IEP PMID:20036385
- Irs1: ISO PMID:21206533
- Plat: treatment, ISO PMID:9091588
- Pecam1: ISO PMID:22119535
- Myh6: IEP PMID:7874842
- Cx3cl1: IEP PMID:19282612
- Tfpi (tissue factor pathway inhibitor): treatment, ISO PMID:17537762
- Nfe2l2 (NFE2 like bZIP transcription factor 2): treatment, IEP PMID:26646455
- C5ar1: IEP PMID:9272704
- Apoa1: treatment, IDA PMID:23227448; ISO PMID:18593575
- Thbd: IEP PMID:12611420; ISO PMID:19487933; ISO PMID:20348393
- Tbxa2r: IDA PMID:15647606; IMP PMID:2580129
- Hspa9: ISO from CTD PMID:16741687
- Mir146a (microRNA 146a): treatment, ISO PMID:30867482
- Ptgis: treatment, IMP PMID:11076704
- Edn1: IEP PMID:11206318
- Abcc8: IEP PMID:17285300
- Mir155: ISO PMID:28970282; ISO PMID:29979224 | treatment, ISO PMID:28264607; ISO PMID:29079998
- Ep300: IEP PMID:23936185
- Ccl5: IEP PMID:16215387
- Akt1: IEP PMID:22824368
- Apoe: ISO PMID:9153287
- Slpi: IEP PMID:25466948
- Pck1: IEP PMID:12217886; IEP PMID:19268478
- Hmgb1: IEP PMID:18503231
- Foxp3 (forkhead box P3): IEP PMID:19998507
- Il1b: IEP PMID:17201737
- Serping1: treatment, ISO PMID:18652771
- Fga (fibrinogen alpha chain): treatment, IDA PMID:19295478
- Gpt: treatment, IEP PMID:25514429
- Cs: IEP PMID:25674200
- Keap1: ISO PMID:22609006
- Prkaa1: ISO PMID:20421294
- Pf4: treatment, IEP PMID:20601223
- Tlr4: ISO PMID:23977376 | disease progression, ISO PMID:23977376 | treatment, IDA PMID:22172266
- Igf1 (insulin-like growth factor 1): IEP PMID:12217886; IEP PMID:18492809
- Cebpb: ISO PMID:14659593 | treatment, IEP PMID:15192048
- Cxcl1: ISO PMID:9766630
- Serpinc1: IDA PMID:20519137; IDA PMID:21396682; IEP PMID:15995859 | treatment, ISO PMID:16457847
- Il1rn (interleukin 1 receptor antagonist): IEP PMID:1385928 | treatment, ISO PMID:8855299
- Cbs: IEP PMID:16100527; ISO PMID:27748832 | severity, ISO PMID:24702258; ISO PMID:27748832
- Adamts1: IEP PMID:23025351
- Igfals: IEP PMID:12217886
- Vcam1: IEP PMID:20061033
- Socs1: ISO PMID:15169905
- Ptger4: IEP PMID:11058222
- Adra2a: onset, IEP PMID:20302880
- Casp1 (caspase 1): IMP PMID:17384935
- Ephx2 (epoxide hydrolase 2): ISO PMID:19154430
- Igfbp3: IEP PMID:18492809
- Tbxas1: IDA PMID:15647606
- Ace: IEP PMID:3028670
- Mme: severity, IMP PMID:11078421
- Ache: ISO PMID:17657467
- Mmp3: IEP PMID:17083784
- Ghr: IEP PMID:12217886; IEP PMID:12654216
- Slc7a5: IEP PMID:26337286
- Abcc2: IEP PMID:16572733
- Itga2b (integrin subunit alpha 2b): IMP PMID:15280099
- Hsf1: treatment, IDA PMID:25571843
- F5: IEP PMID:11092686
- Tlr2: ISO PMID:12610323 | treatment, IDA PMID:22172266
- Cxcl2: ISO PMID:9766630
- Timp3: IEP PMID:17083784
- Ccl2: IEP PMID:19060786
- Ptger3: IEP PMID:26910812
- F12 (coagulation factor XII): IEP PMID:11092686
- Prkn: ISO PMID:28615325
- Slc22a2: treatment, IDA PMID:18313662
- Asl: IEP PMID:10652239
- F8: IEP PMID:11092686
- Igfbp5: IEP PMID:12217886
- Ptger2: IEP PMID:26910812
- Il13: treatment, ISO PMID:10674721
- Il10: IEP PMID:19302852; ISO PMID:28664613 | treatment, ISO PMID:27943364
- Pck2: IEP PMID:19268478
- Alox5: ISO from CTD PMID:15328337
- Casp3: IEP PMID:23940949
- Cxcl6 (C-X-C motif chemokine ligand 6): ISO PMID:9766630
- Abcb1b (ATP-binding cassette, sub-family B member 1B): IEP PMID:9828229; ISO from CTD PMID:20300455
- Pcsk1: IEP PMID:16337011
- Casp7: ISO PMID:19168786
- Mapk8: IEP PMID:12207162
- Ifng: IEP PMID:9195172
- Itgb3: IMP PMID:15280099
- Npy: treatment, IDA PMID:15342191
- Ren: IEP PMID:16512638; ISO PMID:30027346
- Nos2: IDA PMID:20519137; IEP PMID:16787348; ISO from CTD PMID:12620498
- Adipoq: IEP PMID:23838384
- Agtr2: IEP PMID:16725227
- Akp3: ISO PMID:23569246
- Gsr: treatment, IEP PMID:25469663
- Ptgs2: IEP PMID:21641970; IEP PMID:26910812
- Atf2: IEP PMID:21641970 | treatment, IDA PMID:24312512
- Icam1: IEP PMID:19776691
- Cd40: ISO PMID:20473113
- F7 (coagulation factor VII): IEP PMID:11092686 | treatment, ISO PMID:16378835
- Hmox1: treatment, IEP PMID:21396999
- Irak3: ISO PMID:17982103
- Nfkbia: exacerbates, ISO PMID:19098124 | treatment, ISO PMID:10229101
- Atp5f1a: ISO from CTD PMID:16741687
- Ccr1: ISO PMID:17016504
- Ptger1: IEP PMID:26910812
- Csf3: treatment, ISO PMID:9514298
- Myh7: IEP PMID:7874842
- Epo: treatment, ISO PMID:23214195
- Bax: IEP PMID:23940949
- Slc18a3: IEP PMID:17306796
- Gfer: IEP PMID:23073658
- Lbp: IEP PMID:8418776 | treatment, ISO PMID:16307218; ISO PMID:8593028
- Cps1: ISO from CTD PMID:16741687
- F3: IDA PMID:21396682; ISO PMID:20858853 | treatment, ISO PMID:8956768
- Serpinf1: ISO PMID:12386642
- Trem1: ISO PMID:15585833 | treatment, ISO PMID:21507332
- Serpine1: IEP PMID:21396682 | treatment, IDA PMID:25396762
- Ptafr: treatment, IMP PMID:2178565
- Abcb11: IEP PMID:9828229
- Il6: IDA PMID:19449282; IDA PMID:21396682; IEP PMID:10235303; 1 more
- Cd14: IEP PMID:12046090
- Pla2g7: IEP PMID:10748027
- Mt3: IEP PMID:12135776
- Casp9 (caspase 9): treatment, IEP PMID:23214195
- Sparc: IEP PMID:10703670
- Bcl2: IEP PMID:23940949
- Ido1: ISO PMID:24930766; ISO PMID:28077574
- Sod2: ISO from CTD PMID:16741687
- F2: IDA PMID:20519137; IDA PMID:21396682; IEP PMID:22227956; 1 more | severity, ISO PMID:7615203; ISO PMID:9863491 | treatment, IDA PMID:25396762; ISO PMID:10604885
- Pgf (placental growth factor): ISO PMID:16702604
- Vwf (von Willebrand factor): IEP PMID:2650559
- Igfbp1: IEP PMID:12217886
- Nos3: IEP PMID:10462376

Further genes annotated to more specific terms (1):
- Htr2a (5-hydroxytryptamine receptor 2A)

Identifier: DOID:9005930
Synonyms: Endotoxemias
Parent terms: is a Toxemia; part of Bacteremia
Child terms with annotated genes: endotoxin shock (2)
